# ROCK2 (Rho associated coiled-coil containing protein kinase 2)

Organism: Homo sapiens
Source: PTMsigDB
Category: kinase substrate sites from in vitro kinase-to-phosphosite screens

Substrates and sites (28):
- SVIL (supervillin): T426
- TUBB (tubulin beta class I): T285; T290
- ANXA5 (annexin A5): T8
- MAP7D1 (MAP7 domain containing 1): S116
- NELFE (negative elongation factor complex member E): S131
- SET (SET nuclear proto-oncogene): S140
- HNRNPU (heterogeneous nuclear ribonucleoprotein U): S780
- PRPF40A (pre-mRNA processing factor 40A): T921
- HDGF (heparin binding growth factor): S83
- FXR2 (FMR1 autosomal homolog 2): T598
- SERBP1 (SERPINE1 mRNA binding protein 1): T388
- PEBP1 (phosphatidylethanolamine binding protein 1): S54
- OFD1 (OFD1 centriole and centriolar satellite protein): S859
- ROCK2 (Rho associated coiled-coil containing protein kinase 2): S425; T249; T16
- RPS2 (ribosomal protein S2): T285
- RPL13 (ribosomal protein L13): S106
- P62805: S48
- HSPA4 (heat shock protein family A (Hsp70) member 4): S76
- PPP1R12A (protein phosphatase 1 regulatory subunit 12A): S844; T637; T641
- MACF1 (microtubule actin crosslinking factor 1): S5883
- H3-5 (H3.5 histone): T45
- PA2G4 (proliferation-associated 2G4): T377
- CSDE1 (cold shock domain containing E1): T761
- MAP3K7 (mitogen-activated protein kinase kinase kinase 7): S412
- ZC3H18 (zinc finger CCCH-type containing 18): S603
- PHGDH (phosphoglycerate dehydrogenase): T78
- H2BC13 (H2B clustered histone 13): S39
- CTTN (cortactin): T401
